UPP1
Homo sapiens, miEAA, NPInter mature

microRNAs (5):
hsa-miR-1185-5p hsa-miR-1197 hsa-miR-1258 hsa-miR-1267 hsa-miR-135a-3p
